Organism: Homo sapiens
Source: GenCC gene-disease validity submissions

Genes (1):
- TMEM98 (transmembrane protein 98): moderate (autosomal dominant, Ambry Genetics); limited (autosomal dominant, ClinGen) PMID:24852644 PMID:26392740; strong (autosomal dominant, Labcorp Genetics (formerly Invitae)) PMID:24852644 PMID:26392740; strong (autosomal dominant, PanelApp Australia) PMID:24852644 PMID:26392740; 1 more

Disease: nanophthalmos 4
Identifier: MONDO:0014426
